Relations of Homo sapiens RHOG in curated interaction databases, through Pathway Commons

RHOG interacts with AAAS (BioGRID) [PMID 31871319]; AARS2 (BioGRID) [PMID 31871319]; AASS (BioGRID) [PMID 31871319]; ABCB7 (BioGRID) [PMID 31871319]; ABCC1 (BioGRID) [PMID 31871319]; ABCC5 (BioGRID) [PMID 31871319]; ABCD3 (BioGRID) [PMID 31871319]; ABCE1 (BioGRID) [PMID 31871319]; ABI2 (BioGRID) [PMID 31871319]; ACAD9 (BioGRID) [PMID 31871319]; ACAT1 (BioGRID) [PMID 31871319]; ACBD3 (BioGRID) [PMID 31871319]; ACBD5 (BioGRID) [PMID 31871319]; ACOT1 (BioGRID) [PMID 31871319]; ACOT2 (BioGRID) [PMID 31871319]; ACOT7 (BioGRID) [PMID 35008187]; ACOT9 (BioGRID) [PMID 31871319]; ACSL3 (BioGRID) [PMID 31871319]; ACTA2 (BioGRID) [PMID 31871319]; ADAM9 (BioGRID) [PMID 31871319]; ADCY9 (BioGRID) [PMID 31871319]; ADD1 (BioGRID) [PMID 31871319]; ADD2 (BioGRID) [PMID 31871319]; ADD3 (BioGRID) [PMID 31871319]; ADGRE5 (BioGRID) [PMID 31871319].
RHOG interacts with ADGRG6 (BioGRID) [PMID 31871319]; ADGRL1 (BioGRID) [PMID 31871319]; ADGRL2 (BioGRID) [PMID 31871319]; AFG3L2 (BioGRID) [PMID 31871319]; AHCYL1 (BioGRID) [PMID 31871319]; AHNAK2 (BioGRID) [PMID 31871319]; AKAP1 (BioGRID) [PMID 31871319]; AKAP12 (BioGRID) [PMID 31871319]; ALDH1B1 (BioGRID) [PMID 31871319]; ALDH1L2 (BioGRID) [PMID 31871319]; ALDH3A2 (BioGRID) [PMID 31871319]; ALPI (BioGRID) [PMID 33961781]; AMIGO2 (BioGRID) [PMID 31871319]; ANK3 (BioGRID) [PMID 31871319]; ANKLE2 (BioGRID) [PMID 31871319]; ANKRD26 (BioGRID) [PMID 31871319]; ANO6 (BioGRID) [PMID 31871319]; ANTXR1 (BioGRID) [PMID 31871319]; AP2A1 (IntAct) [PMID 33513601]; AP2A2 (IntAct) [PMID 33513601]; AP2M1 (IntAct) [PMID 33513601]; APAF1 (BioGRID) [PMID 31871319]; APBB1 (BioGRID) [PMID 31871319]; ARCN1 (IntAct) [PMID 33513601]; ARF4 (IntAct) [PMID 33513601].
RHOG interacts with ARF6 (BioGRID) [PMID 31871319]; ARFGAP2 (BioGRID) [PMID 31871319]; ARFGAP3 (BioGRID) [PMID 31871319]; ARFGEF3 (BioGRID) [PMID 31871319]; ARHGAP1 (IntAct/BioGRID) [PMID 31871319, 33513601]; ARHGAP21 (BioGRID) [PMID 31871319]; ARHGAP30 (IntAct) [PMID 33513601]; ARHGAP32 (BioGRID) [PMID 31871319]; ARHGAP35 (BioGRID) [PMID 31871319]; ARHGAP39 (BioGRID) [PMID 31871319]; ARHGAP5 (BioGRID) [PMID 31871319]; ARHGDIA (IntAct/BioGRID) [PMID 11368848, 33513601, 35271311]; ARHGDIB (IntAct) [PMID 33513601]; ARHGDIG (BioGRID/HPRD) [PMID 8939998]; ARL13B (BioGRID) [PMID 31871319]; ARL2 (BioGRID) [PMID 31871319]; ARL8B (BioGRID) [PMID 31871319]; ARMCX3 (BioGRID) [PMID 31871319]; ARPC1A (IntAct) [PMID 33513601]; ARPC2 (IntAct) [PMID 33513601]; ARPC5 (IntAct) [PMID 33513601]; ATAD3A (BioGRID) [PMID 31871319]; ATG16L1 (BioGRID) [PMID 30196744]; ATP11A (BioGRID) [PMID 31871319]; ATP13A3 (BioGRID) [PMID 31871319].
RHOG interacts with ATP1A1 (BioGRID) [PMID 31871319]; ATP1B3 (BioGRID) [PMID 31871319]; ATP2B1 (BioGRID) [PMID 31871319]; ATP5F1B (BioGRID) [PMID 31871319]; ATP5F1C (BioGRID) [PMID 31871319]; ATP5MF-PTCD1 (BioGRID) [PMID 31871319]; ATP5MG (BioGRID) [PMID 31871319]; ATP5PB (BioGRID) [PMID 31871319]; ATP5PO (BioGRID) [PMID 31871319]; ATP6AP1 (BioGRID) [PMID 31871319]; ATP6AP2 (IntAct/BioGRID) [PMID 26496610, 31871319]; ATP6V1F (BioGRID) [PMID 31871319]; ATPAF1 (BioGRID) [PMID 31871319]; ATXN3 (BioGRID) [PMID 29111377]; AUP1 (BioGRID) [PMID 31871319]; B2M (BioGRID) [PMID 31871319]; BAIAP2 (BioGRID) [PMID 31871319]; BAIAP2L1 (BioGRID) [PMID 31871319]; BASP1 (BioGRID) [PMID 31871319]; BCAP31 (BioGRID) [PMID 31871319]; BCS1L (BioGRID) [PMID 31871319]; BET1 (BioGRID) [PMID 31871319]; BLTP1 (BioGRID) [PMID 31871319]; BLTP3A (BioGRID) [PMID 31871319]; BLTP3B (BioGRID) [PMID 31871319].
RHOG interacts with BLZF1 (BioGRID) [PMID 31871319]; BMPR2 (BioGRID) [PMID 31871319]; BRAF (BioGRID) [PMID 31871319]; BSG (BioGRID) [PMID 31871319]; C1orf21 (BioGRID) [PMID 31871319]; C1orf226 (BioGRID) [PMID 31871319]; C2CD5 (BioGRID) [PMID 31871319]; C9orf72 (BioGRID) [PMID 31871319]; CACYBP (BioGRID) [PMID 31871319]; CALCOCO2 (BioGRID) [PMID 33545068]; CAMLG (BioGRID) [PMID 31871319]; CANX (BioGRID) [PMID 31871319]; CARMIL1 (BioGRID) [PMID 31871319]; CARMIL2 (BioGRID) [PMID 31871319]; CARS2 (BioGRID) [PMID 31871319]; CASK (BioGRID) [PMID 31871319]; CAV1 (BioGRID) [PMID 31871319]; CAV2 (BioGRID) [PMID 31871319]; CAVIN1 (BioGRID) [PMID 31871319]; CBARP (BioGRID) [PMID 31871319]; CCDC115 (BioGRID) [PMID 31871319]; CCDC28A (BioGRID) [PMID 31871319]; CCDC47 (BioGRID) [PMID 31871319]; CCDC8 (BioGRID) [PMID 31871319]; CCDC88A (BioGRID) [PMID 31871319].
RHOG interacts with CCN1 (BioGRID) [PMID 31871319]; CCR1 (BioGRID) [PMID 33961781]; CCR2 (IntAct/BioGRID) [PMID 28298427]; CCZ1B (IntAct) [PMID 33513601]; CD177 (IntAct) [PMID 21193407]; CD320 (BioGRID) [PMID 31871319]; CD44 (BioGRID) [PMID 31871319]; CD46 (BioGRID) [PMID 31871319]; CD99 (BioGRID) [PMID 31871319]; CDC34 (BioGRID) [PMID 29564676]; CDC42 (BioGRID) [PMID 31871319]; CDC42BPA (BioGRID) [PMID 31871319]; CDC42BPB (BioGRID) [PMID 31871319]; CDC42EP1 (BioGRID) [PMID 31871319]; CDC42EP4 (BioGRID) [PMID 31871319]; CDCA3 (BioGRID) [PMID 31871319]; CDH2 (BioGRID) [PMID 31871319]; CDK5 (BioGRID) [PMID 31871319]; CDK5RAP1 (BioGRID) [PMID 31871319]; CDKAL1 (BioGRID) [PMID 31871319]; CDKN2A (BioGRID) [PMID 31871319]; CEMIP2 (BioGRID) [PMID 31871319]; CEP55 (BioGRID) [PMID 31871319]; CEP89 (BioGRID) [PMID 31871319]; CEP97 (IntAct) [PMID 33513601].
RHOG interacts with CFL1 (IntAct) [PMID 33513601]; CFTR (IntAct) [PMID 36012204]; CHCHD2 (BioGRID) [PMID 31871319]; CHCHD3 (BioGRID) [PMID 31871319]; CHMP4A (IntAct) [PMID 33513601]; CISD1 (BioGRID) [PMID 31871319]; CISD2 (BioGRID) [PMID 31871319]; CKAP4 (BioGRID) [PMID 31871319]; CLCC1 (BioGRID) [PMID 31871319]; CLCN7 (BioGRID) [PMID 31871319]; CLDND1 (BioGRID) [PMID 31871319]; CLPB (BioGRID) [PMID 31871319]; CLPP (BioGRID) [PMID 31871319, 32628020]; CLPX (BioGRID) [PMID 31871319]; CLTC (BioGRID) [PMID 31871319]; CNIH4 (BioGRID) [PMID 31871319]; CNNM3 (BioGRID) [PMID 31871319]; COPE (IntAct) [PMID 33513601]; COPG1 (IntAct) [PMID 33513601]; COPS4 (IntAct) [PMID 33513601]; COQ8B (BioGRID) [PMID 31871319]; COTL1 (IntAct) [PMID 33513601]; COX5A (BioGRID) [PMID 31871319]; CPD (BioGRID) [PMID 31871319]; CPNE8 (BioGRID) [PMID 31871319].
RHOG interacts with CRIM1 (BioGRID) [PMID 31871319]; CS (BioGRID) [PMID 31871319]; CSNK1G3 (BioGRID) [PMID 31871319]; CTDSP1 (BioGRID) [PMID 31871319]; CTNNA1 (BioGRID) [PMID 31871319]; CTNNAL1 (BioGRID) [PMID 31871319]; CTNNB1 (BioGRID) [PMID 31871319]; CTNND1 (BioGRID) [PMID 31871319]; CXADR (BioGRID) [PMID 31871319]; CXCR4 (BioGRID) [PMID 31871319]; CYB5B (BioGRID) [PMID 31871319]; CYC1 (BioGRID) [PMID 31871319]; CYFIP1 (BioGRID) [PMID 31871319]; CYFIP2 (BioGRID) [PMID 31871319]; DAAM1 (BioGRID) [PMID 31871319]; DAB2IP (BioGRID) [PMID 31871319]; DAG1 (BioGRID) [PMID 31871319]; DAP3 (BioGRID) [PMID 31871319]; DBT (BioGRID) [PMID 31871319]; DCBLD1 (BioGRID) [PMID 31871319]; DDHD2 (BioGRID) [PMID 31871319]; DDRGK1 (BioGRID) [PMID 31871319]; DDX50 (BioGRID) [PMID 31871319]; DDX54 (BioGRID) [PMID 31871319]; DECR1 (BioGRID) [PMID 31871319].
RHOG interacts with DEPDC1B (BioGRID) [PMID 31871319]; DHCR7 (BioGRID) [PMID 31871319]; DHRS7 (BioGRID) [PMID 31871319]; DHTKD1 (BioGRID) [PMID 31871319]; DIAPH1 (BioGRID) [PMID 31871319]; DIAPH2 (BioGRID) [PMID 31871319]; DIAPH3 (BioGRID) [PMID 31871319]; DLAT (BioGRID) [PMID 31871319]; DLG1 (BioGRID) [PMID 31871319]; DLG3 (BioGRID) [PMID 31871319]; DLG5 (BioGRID) [PMID 31871319]; DLST (BioGRID) [PMID 31871319]; DNAJA3 (BioGRID) [PMID 31871319]; DNAJC19 (BioGRID) [PMID 31871319]; DNMBP (BioGRID) [PMID 31871319]; DOCK1 (IntAct/BioGRID/HPRD) [PMID 12879077, 31871319]; DOCK5 (BioGRID) [PMID 31871319]; DOCK9 (BioGRID) [PMID 31871319]; DSC2 (BioGRID) [PMID 31871319]; DSG2 (BioGRID) [PMID 31871319]; DTNA (BioGRID) [PMID 31871319]; DVL3 (BioGRID) [PMID 31871319]; ECH1 (BioGRID) [PMID 31871319]; ECHS1 (BioGRID) [PMID 31871319]; ECSIT (BioGRID) [PMID 31871319].
RHOG interacts with ECT2 (HPRD) [PMID 12376551]; EEF1A2 (BioGRID) [PMID 31871319]; EFNB1 (BioGRID) [PMID 31871319]; EFR3A (BioGRID) [PMID 31871319]; EFR3B (BioGRID) [PMID 31871319]; EGFR (BioGRID) [PMID 31871319]; EHBP1 (BioGRID) [PMID 31871319]; EHD2 (BioGRID) [PMID 31871319]; EIF2AK3 (BioGRID) [PMID 31871319]; ELFN2 (BioGRID) [PMID 31871319]; ELMO1 (BIND/IntAct/BioGRID/HPRD) [PMID 12879077, 15620647, 21930703, 33513601]; ELMO2 (BioGRID/HPRD) [PMID 12879077, 31871319]; ELMOD2 (BioGRID) [PMID 12879077]; ELOVL2 (BioGRID) [PMID 31871319]; EMC1 (BioGRID) [PMID 31871319]; EMC10 (BioGRID) [PMID 31871319]; EMC2 (BioGRID) [PMID 31871319]; EMC3 (BioGRID) [PMID 31871319]; EMC4 (BioGRID) [PMID 31871319]; EMC7 (BioGRID) [PMID 31871319]; EMC8 (BioGRID) [PMID 31871319]; EMD (BioGRID) [PMID 31871319]; EPB41 (BioGRID) [PMID 31871319]; EPB41L1 (BioGRID) [PMID 31871319]; EPB41L3 (BioGRID) [PMID 31871319].
RHOG interacts with EPB41L5 (BioGRID) [PMID 31871319]; EPHA2 (BioGRID) [PMID 31871319]; EPHA5 (BioGRID) [PMID 31871319]; EPHA7 (BioGRID) [PMID 31871319]; EPHB4 (BioGRID) [PMID 31871319]; ERAL1 (BioGRID) [PMID 31871319]; ERBIN (BioGRID) [PMID 31871319]; ERCC6 (BioGRID) [PMID 31722399]; ESYT1 (BioGRID) [PMID 31871319]; ESYT2 (BioGRID) [PMID 31871319]; ETFA (BioGRID) [PMID 31871319]; ETFB (BioGRID) [PMID 31871319]; EXD2 (BioGRID) [PMID 31871319]; EXOC3 (BioGRID) [PMID 31871319]; FAF2 (BioGRID) [PMID 31871319]; FAM131B (BioGRID) [PMID 31871319]; FAM135A (BioGRID) [PMID 31871319]; FAM169A (BioGRID) [PMID 31871319]; FAM171A1 (BioGRID) [PMID 31871319]; FAM171B (BioGRID) [PMID 31871319]; FAM83B (BioGRID) [PMID 31871319]; FAM91A1 (BioGRID) [PMID 31871319]; FARP1 (BioGRID) [PMID 31871319]; FASTKD2 (BioGRID) [PMID 31871319]; FASTKD5 (BioGRID) [PMID 31871319].
RHOG interacts with FAT1 (BioGRID) [PMID 31871319]; FBXO6 (BioGRID) [PMID 22268729]; FBXW7 (BioGRID) [PMID 36159747]; FCHO2 (BioGRID) [PMID 31871319]; FERMT2 (BioGRID) [PMID 31871319]; FHIP1B (IntAct) [PMID 34882091]; FHIP2A (IntAct) [PMID 34882091]; FKBP8 (BioGRID) [PMID 31871319]; FLAD1 (BioGRID) [PMID 31871319]; FLNA (IntAct) [PMID 33513601]; FLOT1 (BioGRID) [PMID 31871319]; FLOT2 (BioGRID) [PMID 31871319]; FLRT2 (BioGRID) [PMID 31871319]; FLRT3 (BioGRID) [PMID 31871319]; FLVCR1 (BioGRID) [PMID 31871319]; FMN2 (BioGRID) [PMID 31871319]; FMNL1 (BioGRID) [PMID 31871319]; FNBP1 (BioGRID) [PMID 31871319]; FNDC3A (BioGRID) [PMID 31871319]; FRS2 (BioGRID) [PMID 31871319]; FSCN1 (BioGRID) [PMID 31298480]; GAB1 (BioGRID) [PMID 31871319]; GADD45GIP1 (BioGRID) [PMID 31871319]; GARRE1 (BioGRID) [PMID 31871319]; GARS1 (BioGRID) [PMID 31871319].
RHOG interacts with GATB (BioGRID) [PMID 31871319]; GATM (BioGRID) [PMID 31871319]; GFM1 (BioGRID) [PMID 31871319]; GIT1 (BioGRID) [PMID 31871319]; GIT2 (BioGRID) [PMID 31871319]; GJA1 (BioGRID) [PMID 31871319]; GLS (BioGRID) [PMID 31871319]; GLUD1 (BioGRID) [PMID 31871319]; GNAS (BioGRID) [PMID 31871319]; GNB4 (BioGRID) [PMID 31871319]; GOLGA4 (BioGRID) [PMID 31871319]; GOLGA5 (BioGRID) [PMID 31871319]; GOLGA7 (BioGRID) [PMID 31871319]; GOLGB1 (BioGRID) [PMID 31871319]; GOPC (BioGRID) [PMID 31871319]; GORASP2 (BioGRID) [PMID 31871319]; GOSR2 (BioGRID) [PMID 31871319]; GPAT4 (BioGRID) [PMID 31871319]; GPR89A (BioGRID) [PMID 31871319]; GPR89B (BioGRID) [PMID 31871319]; GPRC5C (BioGRID) [PMID 31871319]; GPRIN1 (BioGRID) [PMID 31871319]; GPS1 (IntAct) [PMID 33513601]; GRIPAP1 (BioGRID) [PMID 31871319]; GRPEL1 (BioGRID) [PMID 31871319].
RHOG interacts with GRSF1 (BioGRID) [PMID 31871319]; GRWD1 (BioGRID) [PMID 31871319]; GTPBP10 (BioGRID) [PMID 31871319]; H2AZ1 (BioGRID) [PMID 31871319]; H2AZ2 (BioGRID) [PMID 31871319]; HADH (BioGRID) [PMID 31871319]; HADHA (BioGRID) [PMID 31871319]; HADHB (BioGRID) [PMID 31871319]; HARS2 (BioGRID) [PMID 31871319]; HAX1 (BioGRID) [PMID 31871319]; HINT2 (BioGRID) [PMID 31871319]; HLA-A (BioGRID) [PMID 31871319]; HLA-B (BioGRID) [PMID 31871319]; HM13 (BioGRID) [PMID 31871319]; HMOX2 (BioGRID) [PMID 31871319]; HNF4A (BIND) [PMID 15767262]; HNRNPAB (BioGRID) [PMID 31871319]; HRAS (BioGRID) [PMID 31871319]; HSCB (IntAct/BioGRID) [PMID 28380382]; HSD17B10 (BioGRID) [PMID 31871319]; HSDL2 (BioGRID) [PMID 31871319]; HSPA12A (BioGRID) [PMID 31871319]; HSPA9 (BioGRID) [PMID 31871319]; HSPD1 (BioGRID) [PMID 31871319]; HSPE1 (BioGRID) [PMID 31871319].
RHOG interacts with IARS2 (BioGRID) [PMID 31871319]; IDH2 (BioGRID) [PMID 31871319]; IDH3B (BioGRID) [PMID 31871319]; IFITM3 (BioGRID) [PMID 31871319]; IFNGR1 (BioGRID) [PMID 31871319]; IGF2R (BioGRID) [PMID 31871319]; IGSF3 (BioGRID) [PMID 31871319]; IL6ST (BioGRID) [PMID 31871319]; IMMT (BioGRID) [PMID 31871319]; INF2 (BioGRID) [PMID 31871319]; INS (BioGRID) [PMID 32457219]; IPO11 (BioGRID) [PMID 31871319]; IPO9 (IntAct/BioGRID) [PMID 31871319, 33513601]; IQGAP1 (BioGRID) [PMID 31871319]; IQGAP2 (BioGRID/HPRD) [PMID 12376551, 31871319]; IRS4 (BioGRID) [PMID 31871319]; ITCH (BioGRID) [PMID 31871319]; ITGA1 (BioGRID) [PMID 31871319]; ITGA2 (BioGRID) [PMID 31871319]; ITGA5 (BioGRID) [PMID 31871319]; ITGA6 (BioGRID) [PMID 31871319]; ITGAV (BioGRID) [PMID 31871319]; ITGB1 (BioGRID) [PMID 31871319]; ITPR1 (BioGRID) [PMID 31871319]; ITPR3 (BioGRID) [PMID 31871319].
RHOG interacts with JAG1 (BioGRID) [PMID 31871319]; JAK1 (BioGRID) [PMID 31871319]; JPH1 (BioGRID) [PMID 31871319]; JUP (BioGRID) [PMID 31871319]; KCNJ12 (BioGRID) [PMID 31871319]; KGD4 (BioGRID) [PMID 31871319]; KIAA0319L (BioGRID) [PMID 31871319]; KIAA1549 (BioGRID) [PMID 31871319]; KIDINS220 (BioGRID) [PMID 31871319]; KIF14 (BioGRID) [PMID 31586073]; KIF26B (BioGRID) [PMID 31871319]; KIF4A (IntAct) [PMID 33513601]; KIRREL1 (BioGRID) [PMID 31871319]; KLK10 (BioGRID) [PMID 33961781]; KRT17 (BioGRID) [PMID 31871319]; KTN1 (BioGRID/HPRD) [PMID 11162552, 11689693, 31871319]; LAMTOR1 (BioGRID) [PMID 31871319]; LAMTOR2 (BioGRID) [PMID 31871319]; LAMTOR3 (BioGRID) [PMID 31871319]; LARS2 (BioGRID) [PMID 31871319]; LBR (BioGRID) [PMID 31871319]; LEMD3 (BioGRID) [PMID 31871319]; LETM1 (BioGRID) [PMID 31871319]; LLGL1 (BioGRID) [PMID 31871319]; LMAN1 (BioGRID) [PMID 31871319].
RHOG interacts with LMNB1 (BioGRID) [PMID 31871319]; LMNB2 (BioGRID) [PMID 31871319]; LNPEP (BioGRID) [PMID 31871319]; LONP1 (BioGRID) [PMID 31871319]; LPCAT1 (BioGRID) [PMID 31871319]; LRBA (BioGRID) [PMID 31871319]; LRP10 (BioGRID) [PMID 31871319]; LRPPRC (BioGRID) [PMID 31871319]; LRRC59 (BioGRID) [PMID 31871319]; LRRC8A (BioGRID) [PMID 31871319]; LSG1 (BioGRID) [PMID 31871319]; LSR (BioGRID) [PMID 31871319]; LYPLA2 (BioGRID) [PMID 31871319]; LYRM4 (BioGRID) [PMID 31871319]; MACF1 (BioGRID) [PMID 31871319]; MACO1 (BioGRID) [PMID 31871319]; MACROH2A1 (BioGRID) [PMID 31871319]; MAGT1 (BioGRID) [PMID 31871319]; MAP1LC3B (BioGRID) [PMID 33545068]; MAP3K11 (BioGRID/HPRD) [PMID 12376551]; MAP4K4 (BioGRID) [PMID 31871319]; MAPKAP1 (BioGRID) [PMID 31871319]; MARCKS (BioGRID) [PMID 31871319]; MARCKSL1 (BioGRID) [PMID 31871319]; MARK2 (BioGRID) [PMID 31871319].
RHOG interacts with MARK3 (BioGRID) [PMID 31871319]; MAVS (BioGRID) [PMID 31871319]; MBOAT7 (BioGRID) [PMID 31871319]; MCAM (BioGRID) [PMID 31871319]; MCF2 (HPRD) [PMID 12376551]; MCF2L (HPRD) [PMID 12376551]; MCU (BioGRID) [PMID 31871319]; MDH2 (BioGRID) [PMID 31871319]; MFF (BioGRID) [PMID 31871319]; MICALL1 (BioGRID) [PMID 31871319]; MMAB (BioGRID) [PMID 31871319]; MMGT1 (BioGRID) [PMID 31871319]; MOSPD2 (BioGRID) [PMID 31871319]; MPP7 (BioGRID) [PMID 31871319]; MPZL1 (BioGRID) [PMID 31871319]; MRPL1 (BioGRID) [PMID 31871319]; MRPL12 (BioGRID) [PMID 31871319]; MRPL13 (BioGRID) [PMID 31871319]; MRPL15 (BioGRID) [PMID 31871319]; MRPL16 (BioGRID) [PMID 31871319]; MRPL17 (BioGRID) [PMID 31871319]; MRPL18 (BioGRID) [PMID 31871319]; MRPL19 (BioGRID) [PMID 31871319]; MRPL2 (BioGRID) [PMID 31871319]; MRPL20 (BioGRID) [PMID 31871319].
RHOG interacts with MRPL21 (BioGRID) [PMID 31871319]; MRPL22 (BioGRID) [PMID 31871319]; MRPL23 (BioGRID) [PMID 31871319]; MRPL24 (BioGRID) [PMID 31871319]; MRPL27 (BioGRID) [PMID 31871319]; MRPL28 (BioGRID) [PMID 31871319]; MRPL3 (BioGRID) [PMID 31871319]; MRPL30 (BioGRID) [PMID 31871319]; MRPL34 (BioGRID) [PMID 31871319]; MRPL37 (BioGRID) [PMID 31871319]; MRPL38 (BioGRID) [PMID 31871319]; MRPL39 (BioGRID) [PMID 31871319]; MRPL4 (BioGRID) [PMID 31871319]; MRPL40 (BioGRID) [PMID 31871319]; MRPL41 (BioGRID) [PMID 31871319]; MRPL42 (BioGRID) [PMID 31871319]; MRPL43 (BioGRID) [PMID 31871319]; MRPL44 (BioGRID) [PMID 31871319]; MRPL45 (BioGRID) [PMID 31871319]; MRPL46 (BioGRID) [PMID 31871319]; MRPL47 (BioGRID) [PMID 31871319]; MRPL48 (BioGRID) [PMID 31871319]; MRPL49 (BioGRID) [PMID 31871319]; MRPL50 (BioGRID) [PMID 31871319]; MRPL51 (BioGRID) [PMID 31871319].
RHOG interacts with MRPL52 (BioGRID) [PMID 31871319]; MRPL55 (BioGRID) [PMID 31871319]; MRPL57 (BioGRID) [PMID 31871319]; MRPL58 (BioGRID) [PMID 31871319]; MRPL9 (BioGRID) [PMID 31871319]; MRPS10 (BioGRID) [PMID 31871319]; MRPS14 (BioGRID) [PMID 31871319]; MRPS16 (BioGRID) [PMID 31871319]; MRPS17 (BioGRID) [PMID 31871319]; MRPS18A (BioGRID) [PMID 31871319]; MRPS18B (BioGRID) [PMID 31871319]; MRPS2 (BioGRID) [PMID 31871319]; MRPS22 (BioGRID) [PMID 31871319]; MRPS23 (BioGRID) [PMID 31871319]; MRPS24 (BioGRID) [PMID 31871319]; MRPS25 (BioGRID) [PMID 31871319]; MRPS26 (BioGRID) [PMID 31871319]; MRPS27 (BioGRID) [PMID 31871319]; MRPS28 (BioGRID) [PMID 31871319]; MRPS30 (BioGRID) [PMID 31871319]; MRPS31 (BioGRID) [PMID 31871319]; MRPS34 (BioGRID) [PMID 31871319]; MRPS35 (BioGRID) [PMID 31871319]; MRPS5 (BioGRID) [PMID 31871319]; MRPS6 (BioGRID) [PMID 31871319].
RHOG interacts with MRPS7 (BioGRID) [PMID 31871319]; MRPS9 (BioGRID) [PMID 31871319]; MRS2 (BioGRID) [PMID 31871319]; MTARC1 (BioGRID) [PMID 31871319]; MTARC2 (BioGRID) [PMID 31871319]; MTDH (BioGRID) [PMID 31871319]; MTERF3 (BioGRID) [PMID 31871319]; MTHFD1L (BioGRID) [PMID 31871319]; MTHFD2 (BioGRID) [PMID 31871319]; MTIF2 (BioGRID) [PMID 31871319]; MTMR1 (BioGRID) [PMID 31871319]; MTNAP1 (BioGRID) [PMID 31871319]; MTO1 (BioGRID) [PMID 31871319]; MTOR (BioGRID) [PMID 31871319]; MTPAP (BioGRID) [PMID 31871319]; MUC13 (BioGRID) [PMID 31871319]; MXRA7 (BioGRID) [PMID 31871319]; MYC (BioGRID) [PMID 29467282, 36424410]; MYH10 (IntAct) [PMID 33513601]; MYH9 (IntAct) [PMID 33513601]; MYL12B (IntAct) [PMID 33513601]; MYL6B (IntAct) [PMID 33513601]; MYO1C (BioGRID) [PMID 31871319]; MYO1E (BioGRID) [PMID 31871319]; MYOF (BioGRID) [PMID 31871319].
RHOG interacts with NAPG (IntAct) [PMID 33513601]; NCLN (BioGRID) [PMID 31871319]; NCOA2 (BIND) [PMID 15767262]; NDC1 (BioGRID) [PMID 31871319]; NDFIP2 (BioGRID) [PMID 31871319]; NDRG1 (BioGRID) [PMID 31871319]; NDUFA12 (BioGRID) [PMID 31871319]; NDUFA2 (BioGRID) [PMID 31871319]; NDUFA5 (BioGRID) [PMID 31871319]; NDUFA6 (BioGRID) [PMID 31871319]; NDUFA7 (BioGRID) [PMID 31871319]; NDUFA9 (BioGRID) [PMID 31871319]; NDUFAF2 (BioGRID) [PMID 31871319]; NDUFAF3 (BioGRID) [PMID 31871319]; NDUFAF4 (BioGRID) [PMID 31871319]; NDUFAF5 (BioGRID) [PMID 31871319]; NDUFS1 (BioGRID) [PMID 31871319]; NDUFS2 (BioGRID) [PMID 31871319]; NDUFS3 (BioGRID) [PMID 31871319]; NDUFS4 (BioGRID) [PMID 31871319]; NDUFS6 (BioGRID) [PMID 31871319]; NDUFS7 (BioGRID) [PMID 31871319]; NDUFS8 (BioGRID) [PMID 31871319]; NDUFV1 (BioGRID) [PMID 31871319]; NDUFV2 (BioGRID) [PMID 31871319].
RHOG interacts with NDUFV3 (BioGRID) [PMID 31871319]; NECTIN2 (BioGRID) [PMID 31871319]; NECTIN3 (BioGRID) [PMID 31871319]; NEDD8 (BioGRID) [PMID 31871319]; NF2 (BioGRID) [PMID 31871319]; NFS1 (BioGRID) [PMID 31871319]; NHLRC2 (BioGRID) [PMID 30397336]; NIBAN2 (BioGRID) [PMID 31871319]; NISCH (BioGRID) [PMID 31871319]; NME4 (BioGRID) [PMID 31871319]; NNT (BioGRID) [PMID 31871319]; NOA1 (BioGRID) [PMID 31871319]; NOTCH1 (BioGRID) [PMID 31871319]; NOTCH2 (BioGRID) [PMID 31871319]; NR2C2 (BioGRID) [PMID 30463901]; NSDHL (BioGRID) [PMID 31871319]; NSF (BioGRID) [PMID 31871319]; NSFL1C (BioGRID) [PMID 31871319]; NT5DC2 (BioGRID) [PMID 31871319]; NT5E (IntAct/BioGRID) [PMID 26186194, 28514442, 33961781]; NUDC (BioGRID) [PMID 31871319]; NUDCD3 (BioGRID) [PMID 31871319]; NUMB (BioGRID) [PMID 31871319]; NUP155 (BioGRID) [PMID 31871319]; OCIAD1 (BioGRID) [PMID 31871319].
RHOG interacts with OCLN (BioGRID) [PMID 31871319]; OGDH (BioGRID) [PMID 31871319]; OLR1 (BioGRID) [PMID 31871319]; OSBPL10 (BioGRID) [PMID 31871319]; OSBPL11 (BioGRID) [PMID 31871319]; OSBPL3 (BioGRID) [PMID 31871319]; OSBPL8 (BioGRID) [PMID 31871319]; OXA1L (BioGRID) [PMID 31871319]; OXCT1 (BioGRID) [PMID 31871319]; P2RX3 (BIND) [PMID 15767262]; PACS1 (BioGRID) [PMID 31871319]; PACSIN2 (BioGRID) [PMID 31871319]; PAK1 (IntAct) [PMID 33513601]; PAK2 (BioGRID) [PMID 31871319]; PAK4 (BioGRID) [PMID 31871319]; PALD1 (BioGRID) [PMID 31871319]; PALM (BioGRID) [PMID 31871319]; PALM2AKAP2 (BioGRID) [PMID 31871319]; PAM16 (BioGRID) [PMID 31871319]; PANX1 (BioGRID) [PMID 31871319]; PARD3 (BioGRID) [PMID 31871319]; PARD6B (BioGRID) [PMID 31871319]; PARK7 (BioGRID) [PMID 31871319]; PCDH17 (BioGRID) [PMID 31871319]; PCNX3 (BioGRID) [PMID 31871319].
RHOG interacts with PDE12 (BioGRID) [PMID 31871319]; PDE3A (BioGRID) [PMID 31871319]; PDE3B (BioGRID) [PMID 31871319]; PDHA1 (BioGRID) [PMID 31871319]; PDHB (BioGRID) [PMID 31871319]; PDP1 (BioGRID) [PMID 31871319]; PDXDC1 (BioGRID) [PMID 31871319]; PDZD8 (BioGRID) [PMID 31871319]; PEAK1 (BioGRID) [PMID 31871319]; PFKM (BioGRID) [PMID 31871319]; PGRMC2 (BioGRID) [PMID 31871319]; PHACTR4 (BioGRID) [PMID 31871319]; PHB1 (BioGRID) [PMID 31871319]; PHB2 (BioGRID) [PMID 31871319]; PI4KA (BioGRID) [PMID 31871319]; PICALM (BioGRID) [PMID 31871319]; PIGU (BioGRID) [PMID 31871319]; PIK3R1 (BioGRID) [PMID 31871319]; PIK3R2 (BioGRID) [PMID 31871319]; PIP5K1A (BioGRID) [PMID 31871319]; PKHD1 (BioGRID) [PMID 31871319]; PKMYT1 (BioGRID) [PMID 31871319]; PKN2 (BioGRID) [PMID 31871319]; PKP4 (BioGRID) [PMID 31871319]; PLCB4 (BioGRID) [PMID 31871319].
RHOG interacts with PLD1 (HPRD) [PMID 12376551]; PLEKHA1 (BioGRID) [PMID 31871319]; PLEKHA4 (BioGRID) [PMID 31091453]; PLEKHA5 (BioGRID) [PMID 31871319]; PLEKHG3 (BioGRID) [PMID 31871319]; PLOD1 (BioGRID) [PMID 31871319]; PLXNA1 (BioGRID) [PMID 31871319]; PLXNB2 (BioGRID) [PMID 31871319]; PMPCA (BioGRID) [PMID 31871319]; PMPCB (BioGRID) [PMID 31871319]; PNPLA8 (BioGRID) [PMID 31871319]; PNPT1 (BioGRID) [PMID 31871319]; PODXL (BioGRID) [PMID 31871319]; PODXL2 (BioGRID) [PMID 31871319]; POLDIP2 (BioGRID) [PMID 31871319]; POLG (BioGRID) [PMID 31871319]; POLRMT (BioGRID) [PMID 31871319]; POR (BioGRID) [PMID 31871319]; PPA2 (BioGRID) [PMID 31871319]; PPFIA1 (BioGRID) [PMID 31871319]; PPFIBP1 (BioGRID) [PMID 31871319]; PPIA (BioGRID) [PMID 31871319]; PPIF (BioGRID) [PMID 31871319]; PPP1CC (BioGRID) [PMID 31871319]; PPP1R9A (BioGRID) [PMID 31871319].
RHOG interacts with PRDX3 (BioGRID) [PMID 31871319]; PREB (BioGRID) [PMID 31871319]; PREPL (BioGRID) [PMID 31871319]; PREX2 (BioGRID) [PMID 33961781]; PRKAR2A (BioGRID) [PMID 31871319]; PRKCI (BioGRID) [PMID 31871319]; PRKN (BioGRID) [PMID 35509820]; PRORP (BioGRID) [PMID 31871319]; PRR5 (BioGRID) [PMID 31871319]; PSD3 (BioGRID) [PMID 31871319]; PTBP1 (BioGRID) [PMID 31871319]; PTCD3 (BioGRID) [PMID 31871319]; PTDSS1 (BioGRID) [PMID 31871319]; PTPMT1 (BioGRID) [PMID 31871319]; PTPN1 (BioGRID) [PMID 31871319]; PTPN2 (BioGRID) [PMID 31871319]; PTPRF (BioGRID) [PMID 31871319]; PTPRJ (BioGRID) [PMID 31871319]; PYCR1 (BioGRID) [PMID 31871319]; PYCR2 (BioGRID) [PMID 31871319]; QRSL1 (BioGRID) [PMID 31871319]; RAB11B (BioGRID) [PMID 31871319]; RAB11FIP1 (BioGRID) [PMID 31871319]; RAB11FIP5 (BioGRID) [PMID 31871319]; RAB18 (BioGRID) [PMID 31871319].
RHOG interacts with RAB1A (BioGRID) [PMID 31871319]; RAB23 (BioGRID) [PMID 31871319]; RAB2A (BioGRID) [PMID 31871319]; RAB32 (BioGRID) [PMID 31871319]; RAB34 (BioGRID) [PMID 31871319]; RAB7A (IntAct/BioGRID) [PMID 26496610, 31871319]; RAB8A (BioGRID) [PMID 31871319]; RAB9A (BioGRID) [PMID 31871319]; RABL3 (BioGRID) [PMID 31871319]; RAC1 (BioGRID) [PMID 35271311]; RAI14 (BioGRID) [PMID 31871319]; RALGAPA1 (BioGRID) [PMID 31871319]; RALGAPA2 (BioGRID) [PMID 31871319]; RALGAPB (BioGRID) [PMID 31871319]; RALGPS1 (IntAct) [PMID 33513601]; RAP1GDS1 (BioGRID) [PMID 31871319]; RAPGEF1 (BioGRID) [PMID 31871319]; RARS2 (BioGRID) [PMID 31871319]; RASAL2 (BioGRID) [PMID 31871319]; RB1 (BIND) [PMID 15767262]; RBMX (BioGRID) [PMID 31871319]; RCC1L (BioGRID) [PMID 31871319]; RELL1 (BioGRID) [PMID 31871319]; RER1 (BioGRID) [PMID 31871319]; RETREG1 (BioGRID) [PMID 31871319].
RHOG interacts with RHOA (BioGRID) [PMID 31871319]; RHOT2 (BioGRID) [PMID 31871319]; RICTOR (BioGRID) [PMID 31871319]; RINT1 (BioGRID) [PMID 31871319]; RNF4 (BioGRID) [PMID 29180619]; ROCK1 (IntAct/BioGRID) [PMID 31871319, 33513601]; ROCK2 (BioGRID) [PMID 31871319]; ROR2 (BioGRID) [PMID 31871319]; RPL29 (BioGRID) [PMID 31871319]; RPN1 (BioGRID) [PMID 31871319]; RRAGD (BioGRID) [PMID 31871319]; RRAS2 (BioGRID) [PMID 31871319]; RRBP1 (BioGRID) [PMID 31871319]; RSPH1 (IntAct) [PMID 35914814]; RTN4 (BioGRID) [PMID 31871319]; RTN4IP1 (BioGRID) [PMID 31871319]; RUFY1 (BioGRID) [PMID 31871319]; SBF1 (BioGRID) [PMID 31871319]; SCAMP1 (BioGRID) [PMID 31871319]; SCARB1 (BioGRID) [PMID 31871319]; SCD (BioGRID) [PMID 31871319]; SCFD1 (BioGRID) [PMID 31871319]; SCO1 (BioGRID) [PMID 31871319]; SCRIB (BioGRID) [PMID 31871319]; SCYL2 (BioGRID) [PMID 31871319].
RHOG interacts with SDHA (BioGRID) [PMID 31871319]; SDR39U1 (BioGRID) [PMID 31871319]; SEC11A (BioGRID) [PMID 31871319]; SEC22B (BioGRID) [PMID 31871319]; SEC23IP (BioGRID) [PMID 31871319]; SENP1 (BioGRID) [PMID 31871319]; SENP2 (BioGRID) [PMID 31871319]; SEPTIN2 (IntAct) [PMID 33513601]; SH3BP4 (BioGRID) [PMID 31871319]; SHMT2 (BioGRID) [PMID 31871319]; SLC11A2 (BioGRID) [PMID 31871319]; SLC12A2 (BioGRID) [PMID 31871319]; SLC12A4 (BioGRID) [PMID 31871319]; SLC12A6 (BioGRID) [PMID 31871319]; SLC12A7 (BioGRID) [PMID 31871319]; SLC16A3 (BioGRID) [PMID 31871319]; SLC16A7 (BioGRID) [PMID 31871319]; SLC19A1 (BioGRID) [PMID 31871319]; SLC1A5 (BioGRID) [PMID 31871319]; SLC20A1 (BioGRID) [PMID 31871319]; SLC20A2 (BioGRID) [PMID 31871319]; SLC22A4 (BioGRID) [PMID 31871319]; SLC25A1 (BioGRID) [PMID 31871319]; SLC25A11 (BioGRID) [PMID 31871319]; SLC25A4 (BioGRID) [PMID 31871319].
RHOG interacts with SLC26A6 (BioGRID) [PMID 31871319]; SLC29A1 (BioGRID) [PMID 31871319]; SLC2A1 (BioGRID) [PMID 31871319]; SLC2A14 (BioGRID) [PMID 31871319]; SLC30A1 (BioGRID) [PMID 31871319]; SLC30A9 (BioGRID) [PMID 31871319]; SLC33A1 (BioGRID) [PMID 31871319]; SLC35B2 (BioGRID) [PMID 31871319]; SLC38A1 (BioGRID) [PMID 31871319]; SLC38A2 (BioGRID) [PMID 31871319]; SLC38A5 (BioGRID) [PMID 31871319]; SLC39A10 (BioGRID) [PMID 31871319]; SLC39A14 (BioGRID) [PMID 31871319]; SLC39A6 (BioGRID) [PMID 31871319]; SLC3A2 (BioGRID) [PMID 31871319]; SLC4A2 (BioGRID) [PMID 31871319]; SLC4A7 (BioGRID) [PMID 31871319]; SLC6A15 (BioGRID) [PMID 31871319]; SLC6A6 (BioGRID) [PMID 31871319]; SLC6A8 (BioGRID) [PMID 31871319]; SLC7A1 (BioGRID) [PMID 31871319]; SLC7A11 (BioGRID) [PMID 31871319]; SLC7A2 (BioGRID) [PMID 31871319]; SLC7A5 (BioGRID) [PMID 31871319]; SLC7A6 (BioGRID) [PMID 31871319].
RHOG interacts with SLC9A1 (BioGRID) [PMID 31871319]; SLCO3A1 (BioGRID) [PMID 31871319]; SLCO4A1 (BioGRID) [PMID 31871319]; SLIRP (BioGRID) [PMID 31871319]; SLITRK4 (BioGRID) [PMID 31871319]; SLITRK5 (BioGRID) [PMID 31871319]; SMAD1 (BIND/HPRD) [PMID 15761153]; SMAD4 (BIND/BioGRID/HPRD) [PMID 15761153]; SMCR8 (BioGRID) [PMID 31871319]; SNAP23 (BioGRID) [PMID 31871319]; SNAP29 (BioGRID) [PMID 31871319]; SNRPN (BioGRID) [PMID 31871319]; SNTB2 (BioGRID) [PMID 31871319]; SNX2 (BioGRID) [PMID 31871319]; SOAT1 (BioGRID) [PMID 31871319]; SOWAHC (BioGRID) [PMID 31871319]; SPCS1 (BioGRID) [PMID 31871319]; SPCS2 (BioGRID) [PMID 31871319]; SPCS3 (BioGRID) [PMID 31871319]; SPECC1 (BioGRID) [PMID 31871319]; SPG11 (IntAct) [PMID 36096339]; SPG7 (BioGRID) [PMID 31871319]; SPRTN (BioGRID) [PMID 33567341]; SPRY4 (BioGRID) [PMID 31871319]; SPTAN1 (BioGRID) [PMID 31871319].
RHOG interacts with SPTBN1 (BioGRID) [PMID 31871319]; SPTBN2 (BioGRID) [PMID 31871319]; SPTLC1 (BioGRID) [PMID 31871319]; SRP9 (BioGRID) [PMID 31871319]; SRPRA (BioGRID) [PMID 31871319]; SRPRB (BioGRID) [PMID 31871319]; SSBP1 (BioGRID) [PMID 31871319]; SSR1 (BioGRID) [PMID 31871319]; ST7 (BioGRID) [PMID 31871319]; STAM (IntAct) [PMID 33513601]; STAT3 (BIND) [PMID 16007214]; STBD1 (BioGRID) [PMID 31871319]; STEAP3 (BioGRID) [PMID 31871319]; STIM1 (BioGRID) [PMID 31871319]; STIM2 (BioGRID) [PMID 31871319]; STIP1 (BioGRID) [PMID 31871319]; STK11IP (BioGRID) [PMID 31871319]; STOM (BioGRID) [PMID 31871319]; STOML2 (BioGRID) [PMID 31871319]; STON2 (BioGRID) [PMID 31871319]; STT3B (BioGRID) [PMID 31871319]; STX10 (BioGRID) [PMID 31871319]; STX16 (BioGRID) [PMID 31871319]; STX18 (BioGRID) [PMID 31871319]; STX3 (BioGRID) [PMID 31871319].
RHOG interacts with STX5 (BioGRID) [PMID 31871319]; STX6 (BioGRID) [PMID 31871319]; STX7 (BioGRID) [PMID 31871319]; STX8 (BioGRID) [PMID 31871319]; STXBP3 (BioGRID) [PMID 31871319]; STXBP5 (BioGRID) [PMID 31871319]; SUCLA2 (BioGRID) [PMID 31871319]; SUCLG1 (BioGRID) [PMID 31871319]; SULT1A1 (BioGRID) [PMID 31871319]; SUN1 (BioGRID) [PMID 31871319]; SUN2 (BioGRID) [PMID 31871319]; SYAP1 (BioGRID) [PMID 31871319]; SYNE1 (BioGRID) [PMID 31871319]; SYNE2 (BioGRID) [PMID 31871319]; TACC1 (BioGRID) [PMID 31871319]; TACO1 (BioGRID) [PMID 31871319]; TAF7 (BioGRID) [PMID 31871319]; TANC1 (BioGRID) [PMID 31871319]; TAOK3 (BioGRID) [PMID 31871319]; TARS2 (BioGRID) [PMID 31871319]; TBC1D2B (BioGRID) [PMID 31871319]; TBC1D5 (BioGRID) [PMID 31871319]; TENM4 (BioGRID) [PMID 31871319]; TFRC (BioGRID) [PMID 31871319]; TGFB1 (BioGRID) [PMID 27684187].
RHOG interacts with TGFBR1 (BIND/BioGRID/HPRD) [PMID 15761153, 31871319]; THEM4 (BioGRID) [PMID 31871319]; TIAM1 (BioGRID) [PMID 31871319]; TIMM13 (BioGRID) [PMID 31871319]; TIMM17B (BioGRID) [PMID 31871319]; TIMM44 (BioGRID) [PMID 31871319]; TIMM8A (BioGRID) [PMID 31871319]; TIPARP (BioGRID) [PMID 35439318]; TMEM109 (BioGRID) [PMID 31871319]; TMEM199 (BioGRID) [PMID 31871319]; TMEM209 (BioGRID) [PMID 31871319]; TMEM237 (BioGRID) [PMID 31871319]; TMEM41B (BioGRID) [PMID 31871319]; TMEM59 (BioGRID) [PMID 31871319]; TMEM87A (BioGRID) [PMID 31871319]; TMEM9 (BioGRID) [PMID 31871319]; TMF1 (BioGRID) [PMID 31871319]; TMOD3 (IntAct) [PMID 33513601]; TMPO (BioGRID) [PMID 31871319]; TMSB4X (IntAct) [PMID 33513601]; TMX1 (BioGRID) [PMID 31871319]; TNFRSF10A (BioGRID) [PMID 31871319]; TNFRSF10B (BioGRID) [PMID 31871319]; TOMM20 (BioGRID) [PMID 31871319]; TOMM40 (BioGRID) [PMID 31871319].
RHOG interacts with TOR1AIP1 (BioGRID) [PMID 31871319]; TOR1AIP2 (BioGRID) [PMID 31871319]; TPD52L2 (BioGRID) [PMID 31871319]; TPM3 (IntAct) [PMID 33513601]; TPM4 (IntAct) [PMID 33513601]; TRAP1 (BioGRID) [PMID 31871319]; TRIM13 (BioGRID) [PMID 31871319]; TRIM25 (BioGRID) [PMID 29117863]; TRIM67 (BioGRID) [PMID 36215168]; TRIO (IntAct/BioGRID) [PMID 25065758, 31871319, 32203420]; TRIOBP (BioGRID) [PMID 31871319]; TRIP11 (BioGRID) [PMID 31871319]; TRMT10C (BioGRID) [PMID 31871319]; TRMT11 (BioGRID) [PMID 31871319]; TRMT2B (BioGRID) [PMID 31871319]; TRMT5 (BioGRID) [PMID 31871319]; TRMT61B (BioGRID) [PMID 31871319]; TRPM7 (BioGRID) [PMID 31871319]; TRUB2 (BioGRID) [PMID 31871319]; TSC1 (BioGRID) [PMID 31871319]; TUBA1A (IntAct/BioGRID) [PMID 29568061]; TUBA1B (BioGRID) [PMID 31871319]; TUBB2A (IntAct) [PMID 33513601]; TWNK (BioGRID) [PMID 31871319]; TXNL1 (BioGRID) [PMID 31871319].
RHOG interacts with TYW1 (BioGRID) [PMID 31871319]; UACA (BioGRID) [PMID 31871319]; UBAC2 (BioGRID) [PMID 31871319]; UBE2J1 (BioGRID) [PMID 31871319]; UBIAD1 (BioGRID) [PMID 31871319]; UBR5 (BioGRID) [PMID 31871319]; UBXN4 (BioGRID) [PMID 31871319]; UNC13D (IntAct) [PMID 33513601]; USP6NL (BioGRID) [PMID 31871319]; USP9X (BioGRID) [PMID 31871319]; VAMP2 (BioGRID) [PMID 31871319]; VAMP3 (BioGRID) [PMID 31871319]; VAMP7 (BioGRID) [PMID 31871319]; VAMP8 (BioGRID) [PMID 31871319]; VANGL1 (BioGRID) [PMID 31871319]; VANGL2 (BioGRID) [PMID 31871319]; VAPA (BioGRID) [PMID 31871319]; VAPB (BioGRID) [PMID 31871319]; VASN (BioGRID) [PMID 31871319]; VAT1 (BioGRID) [PMID 31871319]; VAV1 (HPRD) [PMID 12376551]; VAV2 (HPRD) [PMID 11909943]; VAV3 (BioGRID/HPRD) [PMID 10523675]; VMA21 (BioGRID) [PMID 31871319]; VPS13A (BioGRID) [PMID 31871319].
RHOG interacts with VPS13B (BioGRID) [PMID 31871319]; VPS33B (BioGRID) [PMID 31871319]; VPS45 (BioGRID) [PMID 31871319]; VPS51 (BioGRID) [PMID 31871319]; VRK2 (BioGRID) [PMID 31871319]; VTI1B (BioGRID) [PMID 31871319]; VTN (BioGRID) [PMID 31871319]; VWA8 (BioGRID) [PMID 31871319]; WDR11 (BioGRID) [PMID 31871319]; WDR41 (BioGRID) [PMID 31871319]; WDR6 (BioGRID) [PMID 31871319]; WWP2 (BioGRID) [PMID 31871319]; XPOT (BioGRID) [PMID 31871319]; XPR1 (BioGRID) [PMID 31871319]; YARS2 (BioGRID) [PMID 31871319]; YES1 (BioGRID) [PMID 31871319]; YIPF5 (BioGRID) [PMID 31871319]; YKT6 (BioGRID) [PMID 31871319]; ZC3HAV1 (BioGRID) [PMID 31871319]; ZDHHC5 (BioGRID) [PMID 31871319]; ZDHHC8 (BioGRID) [PMID 31871319]; ZFYVE16 (BioGRID) [PMID 31871319].